# proteasomal ubiquitin-independent protein catabolic process (GO:0010499)

Organism: Danio rerio
Source: FishEnrichr library GO Biological Process 2018
Set type: genes annotated to a Gene Ontology biological process

Genes (26):
enc1, enc3, psma1, psma2a, psma3, psma4, psma5, psma6a, psma6b, psma6l, psma8, psmb1, psmb10, psmb11b, psmb12, psmb2, psmb3, psmb4, psmb5, psmb6, psmb7, psmb8a, psmb9a, psme4a, psme4b,
si:rp71-45k5
